Organism: Homo sapiens
Source: DisGeNET, all sources
Class: Finding

Score 0.3 or more (18):
DRD2, AHR, BCHE, GCG, GNAS, GNRH1, HTR4, INS, KNG1, LEP, LHB, RYR2, SCT, TNF, TRH, VIP, VAV3, GAL

Score 0.1 to 0.3 (50):
- CD36 (CD36 molecule (CD36 blood group))
- GSK3B (glycogen synthase kinase 3 beta)
- KCNA5 (potassium voltage-gated channel subfamily A member 5)
- SCN5A (sodium voltage-gated channel alpha subunit 5)
- DST (dystonin)
- CACNA1S (calcium voltage-gated channel subunit alpha1 S)
- CPOX (coproporphyrinogen oxidase)
- CSF2RA (colony stimulating factor 2 receptor subunit alpha)
- CSF2RB (colony stimulating factor 2 receptor subunit beta)
- DSP (desmoplakin)
- ECE1 (endothelin converting enzyme 1)
- FBP1 (fructose-bisphosphatase 1)
- FMO3 (flavin containing dimethylaniline monoxygenase 3)
- GDNF (glial cell derived neurotrophic factor)
- H3-3A (H3.3 histone A)
- HFE (homeostatic iron regulator)
- HMBS (hydroxymethylbilane synthase)
- HNF4A (hepatocyte nuclear factor 4 alpha)
- KCNJ2 (potassium inwardly rectifying channel subfamily J member 2)
- KCNJ5 (potassium inwardly rectifying channel subfamily J member 5)
- KCNJ11 (potassium inwardly rectifying channel subfamily J member 11)
- KCNQ1 (potassium voltage-gated channel subfamily Q member 1)
- MAX (MYC associated transcriptional regulator X)
- MYBPC3 (myosin binding protein C3)
- OAS1 (2'-5'-oligoadenylate synthetase 1)
- PGM1 (phosphoglucomutase 1)
- PPOX (protoporphyrinogen oxidase)
- RET (ret proto-oncogene)
- RYR1 (ryanodine receptor 1)
- SCN9A (sodium voltage-gated channel alpha subunit 9)
- SDHB (succinate dehydrogenase complex iron sulfur subunit B)
- SDHC (succinate dehydrogenase complex subunit C)
- SDHD (succinate dehydrogenase complex subunit D)
- SRY (sex determining region Y)
- ABCC8 (ATP binding cassette subfamily C member 8)
- HNF1A (HNF1 homeobox A)
- TSHR (thyroid stimulating hormone receptor)
- UCP2 (uncoupling protein 2)
- VHL (von Hippel-Lindau tumor suppressor)
- CNBP (CCHC-type zinc finger nucleic acid binding protein)
- ELP1 (elongator acetyltransferase complex subunit 1)
- KYNU (kynureninase)
- KIF1B (kinesin family member 1B)
- TAX1BP3 (Tax1 binding protein 3)
- TMEM127 (transmembrane protein 127)
- ALG1 (ALG1 chitobiosyldiphosphodolichol beta-mannosyltransferase)
- CAVIN1 (caveolae associated protein 1)
- UNC80 (unc-80 subunit of NALCN channel complex)
- KCNJ18 (potassium inwardly rectifying channel subfamily J member 18)
- P2RX5-TAX1BP3 (P2RX5-TAX1BP3 readthrough (NMD candidate))

Score below 0.1, mostly text-mined (5):
ADRB2, AGTR1, ACE, IL6, NOS3

Disease: Tachycardia
UMLS: C0039231
